Organism: Homo sapiens
Source: Enrichr library PFOCR Pathways 2023
Set type: genes read from a pathway figure of a published paper
Resource: https://pfocr.wikipathways.org/

Genes (11):
RICTOR, BCL2, GAN, SMO, DHH, FADD, FOXO3, SHH, PTEN, SUFU, ABCG2

Gene list: PMC7876385 F4
Study: PMC7876385
